Organism: Candida parapsilosis CDC317
Source: Gene Ontology annotations
Aspect: molecular function
Evidence codes: IEA electronic annotation

Genes annotated directly (1):
- CMP1 (calcineurin catalytic subunit A): enables, IEA

GO term: calmodulin-dependent protein phosphatase activity
Catalysis of the reaction: protein serine/threonine phosphate + H2O = protein serine/threonine + phosphate, dependent on the presence of calcium-bound calmodulin.
Identifier: GO:0033192
Synonyms: calcium- and calmodulin-dependent protein phosphatase activity; calcium/calmodulin-dependent protein phosphatase activity
Parent terms: is a calcium-dependent protein serine/threonine phosphatase activity
